3'-5' RNA helicase activity
Homo sapiens, miEAA, miRPathDB GO Molecular function mature

microRNAs (1):
- hsa-miR-505-3p
